Gamma-aminobutyric acid transporter 4 (SLC6A11)
Therapeutic Target Database, literature-reported target

Gene: Slc6a11
Synonyms: Sodium- and chloride-dependent GABA transporter 4; Slc6a11; GAT4; GABA transporter 4
Class: Neurotransmitter:sodium symporter
Function: Terminates the action of GABA by its high affinity sodium-dependent reuptake into presynaptic terminals. Can also transport beta-alanine and taurine.

Drugs by highest clinical status
Investigative: SNAP-5114 (blocker)
